# Bone Marrow-L2-Conventional Dendritic Cell 2

Organism: Homo sapiens
Source: Enrichr library Azimuth 2023
Set type: marker genes of a cell type
Resource: https://azimuth.hubmapconsortium.org/

Genes (9):
- CD1C (CD1c molecule)
- CD33 (CD33 molecule)
- CLEC10A (C-type lectin domain containing 10A)
- FCER1A (Fc epsilon receptor Ia)
- IFI30 (IFI30 lysosomal thiol reductase)
- IGSF6 (immunoglobulin superfamily member 6)
- IL13RA1 (interleukin 13 receptor subunit alpha 1)
- LGALS2 (galectin 2)
- PLBD1 (phospholipase B domain containing 1)
